Trisomy 6
Homo sapiens, Enrichr library Rare Diseases GeneRIF Gene Lists

Set type: genes associated with a disease
Resource: https://www.ncbi.nlm.nih.gov/gene/about-generif

Genes (103):
APP CRELD1 EGFR IGH MYB ERBB2 AHSG JAK2 ERG KMT2A ETV6 MYC GATA6 PAPPA ANG TP53 GPC3 AKT1 IL10 HAND2 VHL IGF2 RBM4 CRYAB FOXC1
MDM2 HNF1B MTRR NLRP3 CD38 TRB BCL6 CLLU1 MALT1 PTEN FHIT CD8A ADAM12 MECOM RUNX1 MTHFR ERVFRD-1 TFF1 SOX11 SLC19A1 SF3B1 MOSPD1 LBH TFF2 BCL2
IDH1 TTC3 IRF4 CD34 U2AF1 GATA1 CGB3 BACH1 KCNJ6 MIR15A CD5 HOXA@ MIR16-1 CD86 NPM1 TFAP2B FLT3 CDKN1C NRAS MET KRAS NOTCH1 PLAG1 NQO1 TERC
TNF USP16 GSTP1 ZAP70 ASXL1 HRAS IFNG MATR3 TCN1 MIR21 P2RX7 FOXP1 TWIST1 MIR29C DEL17Q12 TCN2 DYRK1A PGF SERPINB5 TRG IMMT IL17A TFF3 TBK1 CCND3
CCND1 CDKN2A KIT
